# complex cortical dysplasia with other brain malformations 3

Organism: Mus musculus
Source: Alliance of Genome Resources disease annotations
Evidence codes: IEA electronic annotation

A complex cortical dysplasia with other brain malformations that has material basis in autosomal dominant inheritance of heterozygous mutation in the kinesin family member 2A (KIF2A) gene on chromosome 5q12.

Associated genes (1):
- Kif2a (kinesin family member 2A): implicated via orthology, IEA based on KIF2A (Hsa)

Identifier: DOID:0090134
Synonyms: CDCBM3
Parent terms: is a autosomal dominant disease; is a complex cortical dysplasia with other brain malformations
